microRNA: cfa-miR-8861
Species: Canis lupus familiaris
Database: miRDB v6.0
Method: targets predicted by MirTarget, scored from 50 to 100; a score above 80 is most likely real

Predicted targets, score 80 to 90 (36):
LRRC8A, ARID5B, DTNA, SEH1L, TMEM11, ATXN1, IBSP, NXF1, SRD5A1, KRIT1, DIO1, FMN1, BCAT1, ELOVL6, WIPI1, TIGAR, CCNYL1, ACVR2A, TSC22D2, NCK2, TIMP3, TNFRSF1A, VANGL1, RSF1, CXADR,
CBLN2, YWHAE, NFAT5, SATB2, ATG9A, JADE3, RABEP2, TGIF2LX, PNISR, MSR1, SLC2A1

Predicted targets, score 90 to 100 (7):
- ANTXR2 (ANTXR cell adhesion molecule 2)
- FRS2 (fibroblast growth factor receptor substrate 2)
- JADE1 (jade family PHD finger 1)
- MTMR2 (myotubularin related protein 2)
- NXF3 (nuclear RNA export factor 3)
- SLC35F1 (solute carrier family 35 member F1)
- USO1 (USO1 vesicle transport factor)

Transcript models since retired from RefSeq, score 80 or more (58):
- XM_014117223
- XM_538484
- XM_014115468
- XM_005631965
- XM_531674
- XM_014115474
- XM_532048
- XM_014110566
- XM_014115473
- XM_003639462
- XM_005633327
- XM_014116837
- XM_014111070
- XM_014115479
- XM_014110564
- XM_005639684
- XM_014111109
- XM_014116822
- XM_005620768
- XM_005640106
- XM_014109973
- XM_014117410
- XM_014121437
- XM_014109493
- XM_014110567
- XM_005620767
- XM_014118938
- XM_844951
- XM_014122457
- XM_005638767
- XM_014110563
- XM_014121436
- XM_014119990
- XM_005625611
- XM_005641877
- XM_014116823
- XM_005622069
- XM_005628602
- XM_014115475
- XM_005622903
- XM_014115477
- XM_014115472
- XM_005628601
- XM_848190
- XM_005628265
- XM_014109492
- XM_014111422
- XM_014118170
- XM_014118979
- XM_547295
- XM_005631807
- XM_014111107
- XM_005620180
- XM_005625264
- XM_005622893
- XM_014115467
- XM_536310
- XM_014115469
